PPM1F
Homo sapiens, Harmonizome dataset DEPOD Substrates of Phosphatases

protein phosphatase, Mg2+/Mn2+ dependent, 1F. The protein encoded by this gene is a member of the PP2C family of Ser/Thr protein phosphatases. PP2C family members are known to be negative regulators of cell stress response pathways. This phosphatase can interact with Rho guanine nucleotide exchange factors (PIX), and thus block the effects of p21-activated kinase 1 (PAK), a protein kinase mediating biological effects downstream of Rho GTPases. Calcium/calmodulin-dependent protein kinase II gamma (CAMK2G/CAMK-II) is found to be one of the substrates of this phosphatase. The overexpression of this phosphatase or CAMK2G has been shown to mediate caspase-dependent apoptosis. An alternatively spliced transcript variant has been identified, but its full-length nature has not been determined. [provided by RefSeq, Jul 2008] (NCBI Entrez Gene Database, 9647)

Link: http://www.koehn.embl.de/depod/showp.php?gene=PPM1F
Set type: phosphatase
Association: substrate-phosphatase associations from curation of literature and protein informatics databases
Measurement: association by data aggregation

Genes (4):
- CAMK1 (calcium/calmodulin dependent protein kinase I)
- CAMK2A (calcium/calmodulin dependent protein kinase II alpha)
- CAMK4 (calcium/calmodulin dependent protein kinase IV)
- PAK1 (p21 (RAC1) activated kinase 1)
